Acremonium egyptiacum: curated Gene Ontology annotations
Source: UniProt-GOA
Evidence codes: IDA direct assay

secondary metabolite biosynthetic process (biological process, GO:0044550)
- ascD (Flavin-dependent halogenase ascD): acts upstream of or within, IDA PMID:30952781

flavin-dependent halogenase activity (molecular function, GO:0140907)
- ascD: enables, IDA PMID:30952781
